hereditary sensory neuropathy type 1E
Danio rerio, Alliance of Genome Resources disease annotations

A hereditary sensory and autonomic neuropathy type 1 characterized by adult onset of progressive peripheral sensory loss, progressive hearing impairment, and early-onset dementia that has material basis in heterozygous mutation in the DNMT1 gene on chromosome 19p13.

Identifier: DOID:0070158
Synonyms: dementia, deafness, and sensory neuropathy; DNMT1-related dementia, deafness, and sensory neuropathy; Hearing loss ankle anomalies and neurological regression-dementia; hereditary sensory and autonomic neuropathy type 1E; hereditary sensory and autonomic neuropathy type 1 with dementia and hearing loss; hereditary sensory and autonomic neuropathy, type IE
Parent terms: is a hereditary sensory and autonomic neuropathy type 1; is a dementia; is a syndrome; is a Congenital Limb Deformities; is a Deafness
Evidence codes: IEA electronic annotation

Associated genes (1):
- dnmt1 (DNA methyltransferase 1): implicated via orthology, IEA based on DNMT1 (Hsa)
